gga-miR-6669-3p
Gallus gallus, miRDB v6.0

Method: targets predicted by MirTarget, scored from 50 to 100; a score above 80 is most likely real

Predicted targets, score 80 to 90 (82):
ST3GAL1, RTN4, MYH7B, TAOK1, GALNT6, LOC769841, UTS2, UBE2G1, ABCF2, FOXO4, UBXN7, TTC21B, MRPL10, PDPN, PPIP5K2, MKL2, SLC45A4, PAFAH1B1, CCSER1, EPB41L1, AQP4, NEURL1, ARHGAP42, NUDCD1, CLASP1,
VOPP1, USP28, SULT2B1, C6orf106, PRKD1, CNIH3, ASXL2, CTNND1, FAM234B, NIPSNAP2, SLAIN2, GOLT1B, XPO1, DOT1L, AKAP6, AIF1L, ERCC6L, CABP1, KLHL25, TMC5, RNF215, GOLGA3, PFKFB2, MAPK8, SRPK1,
ZNF827, LOC420294, YPEL5, GRPEL1, RUFY3, KCNQ3, RGS5, CDH2, VSTM2A, KCNQ2, CHD1W, CDKN2C, KIF23, ACR, MBD5, SOCS5, XKR6, MIA3, LITAF, CRB1, SEC24A, SLC4A5, SPRY1, AFF4, BET1L,
SC5D, RIMS2, ENDOD1, GRIFIN, PGAP1, RNF38, TMEM72

Predicted targets, score 90 to 100 (27):
- ADCY2 (adenylate cyclase 2)
- ARMC6 (armadillo repeat containing 6)
- CACNA2D1 (calcium voltage-gated channel auxiliary subunit alpha2delta 1)
- DHRS7 (dehydrogenase/reductase 7)
- DUSP7 (dual specificity phosphatase 7)
- GJB6 (gap junction protein beta 6)
- HIBADH (3-hydroxyisobutyrate dehydrogenase)
- KIAA0319 (KIAA0319)
- KLHL15 (kelch like protein 15)
- LONRF4 (LON peptidase N-terminal domain and ring finger 4)
- MAPK10 (mitogen-activated protein kinase 10)
- MKL1 (megakaryoblastic leukemia (translocation) 1)
- MTUS2 (microtubule associated tumor suppressor candidate 2)
- NCEH1 (neutral cholesterol ester hydrolase 1)
- NTPCR (nucleoside-triphosphatase, cancer-related)
- NXPH1 (neurexophilin 1)
- PAIP1 (poly(A) binding protein interacting protein 1)
- PPP3CB (protein phosphatase 3 catalytic subunit beta)
- RANBP3 (RAN binding protein 3)
- RNF11 (ring finger protein 11)
- SMIM7 (small integral membrane protein 7)
- TENM1 (teneurin transmembrane protein 1)
- TMEM184C (transmembrane protein 184C)
- TRAF2 (TNF receptor associated factor 2)
- WDR82 (WD repeat domain 82)
- ZFPM2 (zinc finger protein, FOG family member 2)
- ZMAT4 (zinc finger matrin-type 4)

Transcript models since retired from RefSeq, score 80 or more (54):
- NM_001012585
- XM_003641670
- XM_004935297
- XM_015275673
- XM_015277123
- XM_015277124
- XM_015277689
- XM_015277694
- XM_015277700
- XM_015278191
- XM_015281938
- XM_015282980
- XM_015282981
- XM_015282982
- XM_015284080
- XM_015285099
- XM_015288648
- XM_015288658
- XM_015289876
- XM_015289883
- XM_015290007
- XM_015290008
- XM_015290009
- XM_015290011
- XM_015290012
- XM_015290013
- XM_015290014
- XM_015290015
- XM_015290016
- XM_015290017
- XM_015290018
- XM_015290021
- XM_015290022
- XM_015290462
- XM_015291052
- XM_015291525
- XM_015291781
- XM_015293332
- XM_015294117
- XM_015294119
- XM_015294120
- XM_015294271
- XM_015294276
- XM_015296226
- XM_015296227
- XM_015296236
- XM_015297072
- XM_015297461
- XM_015297810
- XM_015299865
- XM_015300462
- XM_015300463
- XM_015300600
- XM_015300601
